GO term: 7-methylguanosine mRNA capping
Species: Candida tropicalis MYA-3404
Database: Gene Ontology annotations
Description: The sequence of enzymatic reactions by which the mRNA 5' cap structure, an inverted 7-methylguanosine linked via a 5'-5' triphosphate bridge (m7G(5')ppp(5')X) to the first transcribed residue, is added to a nascent transcript. Additional methylation can occur on the ribose sugars of the first and second nucleotides adjacent to the m7G nRNA cap. These methylations are often referred to as N6,2'-O-dimethyladenosine (m6,2A) and N6,2'-O-dimethylguanosine (m6,2G), respectively.
Identifier: GO:0006370
Synonyms: 5' mRNA capping; 5'-end mRNA processing; mRNA capping
Parent terms: is a mRNA processing; is a 7-methylguanosine RNA capping
Aspect: biological process
Evidence codes: IEA electronic annotation

Genes annotated directly (3):
- ABD1 (mRNA (guanine-N7)-methyltransferase): acts upstream of or within, IEA
- CET1 (polynucleotide 5'-phosphatase): acts upstream of or within, IEA
- CGT1 (mRNA guanylyltransferase): acts upstream of or within, IEA
